GO term: diphosphoinositol pentakisphosphate kinase activity
Species: Danio rerio
Database: Gene Ontology annotations
Description: Catalysis of the reaction: ATP + diphospho-1D-myo-inositol-pentakisphosphate = ADP + bis(diphospho)-1D-myo-inositol-tetrakisphosphate. The isomeric configurations of the diphospho-1D-myo-inositol-pentakisphosphate (PP-IP5) and bis(diphospho)-1D-myo-inositol-tetrakisphosphate (bis-PP-IP4) are unknown.
Identifier: GO:0000829
Synonyms: inositol heptakisphosphate kinase activity; PP-IP5 kinase activity
Parent terms: is a phosphotransferase activity, phosphate group as acceptor; is a inositol phosphate kinase activity
Child terms with annotated genes: 5-diphosphoinositol pentakisphosphate 1-kinase activity (3)
Aspect: molecular function
Evidence codes: IEA electronic annotation

Genes annotated directly (3):
- ppip5k1a (diphosphoinositol pentakisphosphate kinase 1a): enables, IEA
- ppip5k1b (diphosphoinositol pentakisphosphate kinase 1b): enables, IEA
- ppip5k2 (diphosphoinositol pentakisphosphate kinase 2): enables, IEA
